# GCCCUUU

Organism: Rattus norvegicus
Source: miEAA, miRBase Seed family mature

microRNAs (1):
- rno-miR-3590-5p
